Organism: Saccharomyces cerevisiae S288C
Source: Gene Ontology annotations
Aspect: cellular component
Evidence codes: HDA high-throughput direct assay; IBA biological aspect of ancestor; IDA direct assay; IEA electronic annotation

Genes annotated directly (102):
- ARC1 (Arc1p): located in, IDA PMID:26359986; HDA PMID:26777405
- BMH1 (14-3-3 family protein BMH1): located in, HDA PMID:26777405
- BRE5 (Bre5p): is active in, IBA
- CAM1 (translation elongation factor EF1B gamma): located in, HDA PMID:26777405
- CBK1 (serine/threonine protein kinase CBK1): located in, HDA PMID:26777405
- CDC28 (cyclin-dependent serine/threonine-protein kinase CDC28): located in, HDA PMID:26777405
- CDC33 (translation initiation factor eIF4E): located in, IDA PMID:17908917; IDA PMID:18981231; HDA PMID:26777405
- CLU1 (translation initiation factor 3 subunit CLU1): located in, HDA PMID:26777405
- CPA1 (carbamoyl-phosphate synthase (glutamine-hydrolyzing) CPA1): located in, HDA PMID:26777405
- CYS4 (cystathionine beta-synthase CYS4): located in, HDA PMID:26777405
- DBP5 (ATP-dependent RNA helicase DBP5): is active in, IBA | located in, IDA PMID:27251550
- DED1 (DEAD-box ATP-dependent RNA helicase DED1): located in, IDA PMID:21925384; HDA PMID:26777405
- DHH1 (DExD/H-box ATP-dependent RNA helicase DHH1): is active in, IBA | located in, IDA PMID:20368989; HDA PMID:26777405; IEA
- EAP1 (Eap1p): located in, IDA PMID:18981231; HDA PMID:26777405
- ECM32 (RNA helicase): located in, IDA PMID:23222640; HDA PMID:26777405
- FAA4 (long-chain fatty acid-CoA ligase FAA4): located in, HDA PMID:26777405
- FAP7 (nucleoside-triphosphatase): located in, HDA PMID:26777405
- FUN12 (translation initiation factor eIF5B): located in, HDA PMID:26777405
- FUS3 (mitogen-activated serine/threonine-protein kinase FUS3): located in, HDA PMID:26777405
- GBP2 (single-stranded telomeric DNA-binding/mRNA-binding protein): located in, IDA PMID:18981231; HDA PMID:26777405; IDA PMID:33910495; IEA
- GIS2 (mRNA-binding translational activator GIS2): located in, IDA PMID:23285195
- GUS1 (glutamate--tRNA ligase GUS1): located in, IDA PMID:26359986; HDA PMID:26777405; IEA
- HCR1 (translation initiation factor eIF3 core subunit j): located in, HDA PMID:26777405
- HRB1 (mRNA-binding protein): located in, IEA
- HRP1 (Hrp1p): located in, IDA PMID:18981231; HDA PMID:26777405; IEA
- HSP26 (chaperone protein HSP26): located in, IDA PMID:24291094; HDA PMID:26777405
- HSP31 (glutathione-independent methylglyoxalase): located in, IDA PMID:24706893; HDA PMID:26777405
- HSP32 (glutathione-independent methylglyoxalase family protein): located in, IDA PMID:24706893; HDA PMID:26777405
- KAP123 (karyopherin KAP123): located in, HDA PMID:26777405
- KOG1 (ubiquitin-binding TORC1 subunit KOG1): located in, HDA PMID:26777405
- KSP1 (putative serine/threonine protein kinase KSP1): located in, IDA PMID:23222640; HDA PMID:26777405
- LEU1 (3-isopropylmalate dehydratase LEU1): located in, HDA PMID:26777405
- LSM12 (Lsm12p): located in, IDA PMID:20368989; HDA PMID:26777405
- MAP1 (methionine aminopeptidase MAP1): located in, HDA PMID:26777405
- MDY2 (Mdy2p): located in, IDA PMID:23285234; HDA PMID:26777405
- MES1 (methionine--tRNA ligase MES1): located in, IDA PMID:26359986; IEA
- MET5 (sulfite reductase (NADPH) subunit beta): located in, HDA PMID:26777405
- MIP6 (Mip6p): is active in, IBA
- MKT1 (Mkt1p): located in, HDA PMID:26777405
- MRN1 (Mrn1p): is active in, IBA | located in, HDA PMID:26777405
- NAB6 (Nab6p): is active in, IBA | located in, IDA PMID:23222640; HDA PMID:26777405
- NGR1 (Ngr1p): located in, IDA PMID:18981231; IDA PMID:19470581; HDA PMID:26777405
- NIP1 (translation initiation factor eIF3 core subunit c): located in, IDA PMID:19470581; HDA PMID:26777405
- NPL3 (mRNA-binding protein NPL3): located in, HDA PMID:26777405; IEA
- NRP1 (Nrp1p): is active in, IBA | located in, IDA PMID:18981231; HDA PMID:26777405
- OLA1 (Obg-like ATPase): located in, IDA PMID:26359986
- PAB1 (polyadenylate-binding protein): is active in, IDA PMID:40593583; IBA | located in, IDA PMID:17908917; IDA PMID:18981231; IDA PMID:19470581; IDA PMID:24291094; 2 more
- PAT1 (deadenylation-dependent mRNA-decapping factor PAT1): located in, IDA PMID:23222640; IEA
- PBP1 (Pbp1p): is active in, IBA | located in, IDA PMID:18981231; HDA PMID:26777405
- PBP4 (Pbp4p): located in, IDA PMID:20368989; HDA PMID:26777405
- PBS2 (mitogen-activated protein kinase kinase PBS2): located in, HDA PMID:26777405
- PES4 (Pes4p): is active in, IBA
- PKC1 (protein kinase C): located in, IDA PMID:32184286
- PPH21 (phosphoprotein phosphatase 2A catalytic subunit PPH21): located in, HDA PMID:26777405
- PRS1 (ribose phosphate diphosphokinase subunit PRS1): located in, HDA PMID:26777405
- PRT1 (translation initiation factor eIF3 core subunit b): located in, IDA PMID:19470581; HDA PMID:26777405
- PSP2 (Psp2p): located in, IEA
- PUB1 (Pub1p): is active in, IBA | located in, IDA PMID:18981231; IDA PMID:24291094; HDA PMID:26777405; IEA
- RBG1 (GTP-binding protein RBG1): located in, HDA PMID:26777405
- RIE1 (Rie1p): located in, IDA PMID:18981231; HDA PMID:26777405
- RIM4 (Rim4p): is active in, IDA PMID:40593583
- RIO2 (protein kinase RIO2): located in, HDA PMID:26777405
- RPB2 (DNA-directed RNA polymerase II core subunit RPB2): located in, HDA PMID:26777405
- RPG1 (translation initiation factor eIF3 core subunit a): located in, IDA PMID:19470581; HDA PMID:26777405
- RPO21 (DNA-directed RNA polymerase II core subunit RPO21): located in, HDA PMID:26777405
- RPS0A (40S ribosomal protein uS2 RPS0A): located in, HDA PMID:26777405
- RPS30A (40S ribosomal protein eS30 RPS30A): located in, IDA PMID:19470581; HDA PMID:26777405
- RQC2 (Rqc2p): located in, IDA PMID:23222640; HDA PMID:26777405
- SAM1 (methionine adenosyltransferase SAM1): located in, HDA PMID:26777405
- SAM2 (methionine adenosyltransferase SAM2): located in, HDA PMID:26777405
- SBP1 (Sbp1p): located in, IDA (existence overlaps cellular response to glucose starvation) PMID:23222640; HDA (existence overlaps cellular response to azide) PMID:26777405; IEA
- SCD6 (Scd6p): located in, IDA PMID:22284680; HDA PMID:26777405; IEA
- SEC53 (phosphomannomutase SEC53): located in, HDA PMID:26777405
- SES1 (serine--tRNA ligase SES1): located in, HDA PMID:26777405
- SKY1 (serine/threonine protein kinase SKY1): located in, IDA PMID:31399582
- SLF1 (Slf1p): is active in, IBA | located in, IDA PMID:23222640; HDA PMID:26777405
- SLH1 (RNA helicase): located in, HDA PMID:26777405
- SRO9 (Sro9p): is active in, IBA | located in, IDA PMID:23222640; HDA PMID:26777405
- SSB2 (Hsp70 family ATPase SSB2): located in, HDA PMID:26777405
- SSD1 (mRNA-binding translational repressor SSD1): located in, IDA PMID:21339329
- SUI2 (translation initiation factor eIF2 subunit alpha): located in, HDA PMID:26777405
- SUP35 (translation termination factor GTPase eRF3): located in, IDA PMID:23451152
- SUP45 (translation termination factor eRF1): located in, IDA PMID:23451152
- TEF4 (translation elongation factor EF1B gamma): located in, IDA PMID:23451152; HDA PMID:26777405
- TIF1 (translation initiation factor eIF4A): is active in, IBA | located in, HDA PMID:26777405
- TIF11 (translation initiation complex factor eIF1A): located in, HDA PMID:26777405
- TIF2 (translation initiation factor eIF4A): is active in, IBA | located in, HDA PMID:26777405
- TIF3 (Tif3p): located in, HDA PMID:26777405
- TIF34 (translation initiation factor eIF3 subunit i): located in, HDA PMID:26777405
- TIF35 (translation initiation factor eIF3 core subunit g): located in, HDA PMID:26777405
- TIF4631 (translation initiation factor eIF4G): located in, IDA PMID:17908917; IDA PMID:18981231; HDA PMID:26777405; IEA
- TIF4632 (translation initiation factor eIF4G): located in, IDA PMID:17908917; IDA PMID:18981231; IDA PMID:19470581; HDA PMID:26777405; 1 more
- TMA19 (Tma19p): located in, HDA PMID:26777405
- TPK3 (cAMP-dependent protein kinase catalytic subunit TPK3): located in, IDA PMID:22899713
- TYS1 (tyrosine--tRNA ligase TYS1): located in, HDA PMID:26777405
- UGP1 (UTP glucose-1-phosphate uridylyltransferase): located in, HDA PMID:26777405
- VMA2 (H(+)-transporting V1 sector ATPase subunit B): located in, HDA PMID:26777405
- WHI3 (mRNA-binding protein WHI3): located in, IDA PMID:24386330; IDA PMID:24386402; HDA PMID:26777405
- XRN1 (chromatin-binding exonuclease XRN1): located in, IDA PMID:23222640
- YEF3 (translation elongation factor EF-3): located in, IDA PMID:23451152; HDA PMID:26777405
- YHB1 (flavohemoglobin): located in, HDA PMID:26777405
- YVH1 (tyrosine protein phosphatase YVH1): located in, HDA PMID:26777405

GO term: cytoplasmic stress granule
A dense aggregation in the cytosol composed of proteins and RNAs that appear when the cell is under stress.
Identifier: GO:0010494
Synonyms: cytoplasmic mRNP granule; stress granule
Parent terms: is a cytoplasmic ribonucleoprotein granule
